rectum adenocarcinoma
Drosophila melanogaster, Alliance of Genome Resources disease annotations

A rectum cancer that derives from epithelial cells of glandular origin.

Identifier: DOID:1996
Synonyms: rectal adenocarcinoma
Parent terms: is a colorectal adenocarcinoma; is a large intestine adenocarcinoma; is a Rectum Carcinoma
Evidence codes: IEA electronic annotation

Associated genes (5):
- eEF2 (eukaryotic translation elongation factor 2): marker via orthology, IEA based on EEF2 (Hsa)
- JhI-21 (Juvenile hormone Inducible-21): marker via orthology, IEA based on SLC7A5 (Hsa)
- mnd (minidiscs): marker via orthology, IEA based on SLC7A5 (Hsa)
- Stat92E (Signal-transducer and activator of transcription protein at 92E): implicated via orthology, IEA based on STAT6 (Hsa)
- Utx (Utx histone demethylase): marker via orthology, IEA based on KDM6A (Hsa)
